Metaphyseal chondrodysplasia Schmid type
Homo sapiens, DisGeNET, all sources

UMLS: C0265289
Class: Disease or Syndrome

Score 0.3 or more (1):
COL10A1

Score 0.1 to 0.3 (1):
- NT5DC1 (5'-nucleotidase domain containing 1)

Score below 0.1, mostly text-mined (10):
- MMP13 (matrix metallopeptidase 13)
- ABCC1 (ATP binding cassette subfamily C member 1 (ABCC1 blood group))
- MUC1 (mucin 1, cell surface associated)
- RMRP (RNA component of mitochondrial RNA processing endoribonuclease)
- MANF (mesencephalic astrocyte derived neurotrophic factor)
- MLYCD (malonyl-CoA decarboxylase)
- MARCKSL1 (MARCKS like 1)
- WLS (Wnt ligand secretion mediator)
- RPPH1 (ribonuclease P RNA component H1)
- RNASEH1 (ribonuclease H1)
